Organism: Homo sapiens
Source: Alliance of Genome Resources disease annotations
Evidence codes: IAGP association of genotype and phenotype; IEA electronic annotation; IEP expression pattern

Associated genes (1):
- EFEMP1 (EGF-like fibulin extracellular matrix protein 1): marker, IEP PMID:12242346 | implicated, IAGP PMID:10369267; IAGP | implicated via orthology, IEA based on Efemp1 (Mmu)

Disease: Doyne honeycomb retinal dystrophy
A retinal drusen characterized by yellow-white deposits (drusen) that accumulate beneath the retinal pigment epithelium in the posterior pole of the eye in a honeycomb pattern and that has material basis in mutations in the EFEMP1 gene on chromosome 2p16.
Identifier: DOID:0060745
Synonyms: DHRD; Malattia Leventinese
Parent terms: is a autosomal dominant disease; is a optic disk drusen; is a retinal drusen
